Organism: Homo sapiens
Source: Human Phenotype Ontology gene annotations

Genes with this phenotype in their diseases (17):
- SHH (sonic hedgehog signaling molecule): Septopreoptic holoprosencephaly (ORPHA:280195, occasional)
- GAS1 (growth arrest specific 1): Septopreoptic holoprosencephaly (ORPHA:280195, occasional)
- TAF1 (TATA-box binding protein associated factor 1): intellectual developmental disorder, X-linked, syndromic 33 (OMIM:300966, 1/8)
- TGIF1 (TGFB induced factor homeobox 1): Septopreoptic holoprosencephaly (ORPHA:280195, occasional)
- DLL1 (delta like canonical Notch ligand 1): Septopreoptic holoprosencephaly (ORPHA:280195, occasional)
- NODAL (nodal growth differentiation factor): Septopreoptic holoprosencephaly (ORPHA:280195, occasional)
- SIX3 (SIX homeobox 3): Septopreoptic holoprosencephaly (ORPHA:280195, occasional)
- GLI2 (GLI family zinc finger 2): Septopreoptic holoprosencephaly (ORPHA:280195, occasional)
- DISP1 (dispatched RND transporter family member 1): Septopreoptic holoprosencephaly (ORPHA:280195, occasional)
- STIL (STIL centriolar assembly protein): Septopreoptic holoprosencephaly (ORPHA:280195, occasional)
- CRIPTO (cripto, EGF-CFC family member): Septopreoptic holoprosencephaly (ORPHA:280195, occasional)
- FGF8 (fibroblast growth factor 8): Septopreoptic holoprosencephaly (ORPHA:280195, occasional)
- IDH1 (isocitrate dehydrogenase (NADP(+)) 1): Metaphyseal chondromatosis with D-2-hydroxyglutaric aciduria (ORPHA:99646, occasional)
- CDON (cell adhesion associated, oncogene regulated): Septopreoptic holoprosencephaly (ORPHA:280195, occasional)
- PTCH1 (patched 1): Septopreoptic holoprosencephaly (ORPHA:280195, occasional)
- FOXH1 (forkhead box H1): Septopreoptic holoprosencephaly (ORPHA:280195, occasional)
- ZIC2 (Zic family zinc finger 2): Septopreoptic holoprosencephaly (ORPHA:280195, occasional)

Further genes annotated to more specific terms (103):
ALG12, APC2, ARNT2, B3GALNT2, B4GAT1, BANF1, CDC42BPB, CILK1, COL18A1, COL4A1, COX7B, CPLX1, CRPPA, CSGALNACT1, CSPP1, CTBP1, DAG1, DHCR24, DYNC1I2, EBF3, EHMT1, ESAM, EZH2, FAAP100, FANCI,
FGFR1, FGFR2, FGFRL1, FKRP, FKTN, FOXA2, GPR161, HCCS, HESX1, HYLS1, KIAA0586, KIF7, KRAS, L1CAM, LARGE1, LETM1, LHX4, LRRC32, MAPK1, MAPKAPK5, MAU2, MBTPS2, MED16, MED25, MITF,
MSL2, MUSK, NDUFB11, NFIX, NKX2-1, NSD1, NSD2, OTX2, PACS1, PAFAH1B1, PCGF2, PIEZO2, PIGA, PIK3CA, PLAA, PLCH1, POLR1A, POMGNT1, POMGNT2, POMK, POMT1, POMT2, POU1F1, PPP1R12A, PPP1R21,
PPP2R5C, PPP2R5D, PROKR2, PROP1, PTBP1, PTDSS1, RAB5IF, RAP1B, RBM8A, RNF125, RNU2-2, RNU4-2, ROBO1, RRAGC, RSPO2, RXYLT1, SMG8, SOX2, SOX3, SSR4, STAG2, STT3A, TBX4, TUBB2B, WDR11,
WHCR, WNT3, ZSWIM6

Phenotype: Abnormal septum pellucidum morphology
An abnormality of the septum pellucidum, which is a thin, triangular, vertical membrane separating the lateral ventricles of the brain.
Identifier: HP:0007375
Synonyms: Abnormality of the septum pellucidum
Parent terms: is a Abnormal cerebral morphology
Child terms with annotated genes: Absent septum pellucidum (72); Cavum septum pellucidum (40); Partial absence of the septum pellucidum (2); Wide cavum septum pellucidum (1); Absent cavum septum pellucidum (1)
